Organism: Mus musculus
Source: miEAA, miRBase Seed family mature

microRNAs (1):
mmu-miR-1198-5p

microRNA set: AUGUGUU
